Pathway: Sarcosinemia
Species: Homo sapiens
Database: SMPDB, Enrichment Map gene sets
Identifier: SMP0000244

Genes (24):
- AGXT (alanine--glyoxylate aminotransferase)
- ALAS1 (5'-aminolevulinate synthase 1)
- ALDH2 (aldehyde dehydrogenase 2 family member)
- AMT (aminomethyltransferase)
- CTH (cystathionine gamma-lyase)
- DLD (dihydrolipoamide dehydrogenase)
- DMGDH (dimethylglycine dehydrogenase)
- GAMT (guanidinoacetate N-methyltransferase)
- GARS1 (glycyl-tRNA synthetase 1)
- GATM (glycine amidinotransferase)
- GCAT (glycine C-acetyltransferase)
- GLDC (glycine decarboxylase)
- GLYCTK (glycerate kinase)
- GNMT (glycine N-methyltransferase)
- MAOA (monoamine oxidase A)
- PHGDH (phosphoglycerate dehydrogenase)
- PSAT1 (phosphoserine aminotransferase 1)
- PSPH (phosphoserine phosphatase)
- SARDH (sarcosine dehydrogenase)
- SARS1 (seryl-tRNA synthetase 1)
- SDS (serine dehydratase)
- SHMT1 (serine hydroxymethyltransferase 1)
- SHMT2 (serine hydroxymethyltransferase 2)
- SRR (serine racemase)
